GO term: phosphotyrosine residue binding
Species: Xenopus tropicalis
Database: Gene Ontology annotations
Description: Binding to a phosphorylated tyrosine residue within a protein.
Identifier: GO:0001784
Parent terms: is a protein phosphorylated amino acid binding
Aspect: molecular function
Evidence codes: IBA biological aspect of ancestor; IEA electronic annotation

Genes annotated directly: enables, IEA (6):
bcar3, cbl, cblb, cblc, LOC101731830, sh2d3c

Genes annotated directly: enables, IBA (12):
grap, grap2, grb2, LOC100486059, ptpn6, samsn1, shb, shd, she, shf, sla, sla2
